GO term: ditrans,polycis-polyprenyl diphosphate synthase [(2E,6E)-farnesyl diphosphate specific] activity
Species: Pseudomonas aeruginosa PAO1
Database: Gene Ontology annotations
Description: Catalysis of the reaction: (2E,6E)-farnesyl diphosphate + n isopentenyl diphosphate = a di-trans,poly-cis-polyprenyl diphosphate + n diphosphate.
Identifier: GO:0045547
Synonyms: dehydrodolichyl diphosphate synthase activity
Parent terms: is a prenyl diphosphate synthase activity
Child terms with annotated genes: ditrans,polycis-undecaprenyl-diphosphate synthase [(2E,6E)-farnesyl-diphosphate specific] activity (1)
Aspect: molecular function
Evidence codes: IBA biological aspect of ancestor

Genes annotated directly (1):
- uppS (ditrans,polycis-undecaprenyl-diphosphate synthase): contributes to, IBA
